nuclear outer membrane-endoplasmic reticulum membrane network
Bos taurus, Gene Ontology annotations

The continuous network of membranes encompassing the nuclear outer membrane and the endoplasmic reticulum membrane.

Identifier: GO:0042175
Synonyms: nuclear membrane-endoplasmic reticulum continuum; nuclear membrane-ER network
Parent terms: is a membrane; part of endomembrane system
Child terms with annotated genes: nuclear outer membrane (17); annulate lamellae (3); endoplasmic reticulum membrane (868); Nem1-Spo7 phosphatase complex (2)
Aspect: cellular component
Further genes annotated only to more specific terms: 882
Evidence codes: IEA electronic annotation; ISS sequence or structural similarity

Genes annotated directly (1):
- YIPF5 (Yip1 domain family member 5): located in, ISS; IEA
